# F-actin monooxygenase activity

Organism: Canis lupus familiaris
Source: Gene Ontology annotations
Aspect: molecular function
Evidence codes: IEA electronic annotation

Catalysis of the reaction: L-methionyl-[F-actin] + NADPH + O2 + H+ = L-methionyl-(R)-S-oxide-[F-actin] + NADP+ + H2O.

Genes annotated directly (3):
- MICAL1 (microtubule associated monooxygenase, calponin and LIM domain containing 1): enables, IEA
- MICAL2 (microtubule associated monooxygenase, calponin and LIM domain containing 2): enables, IEA
- MICAL3 (microtubule associated monooxygenase, calponin and LIM domain containing 3): enables, IEA

Identifier: GO:0120501
Parent terms: is a oxidoreductase activity, acting on paired donors, with incorporation or reduction of molecular oxygen, NAD(P)H as one donor, and incorporation of one atom of oxygen
